Relations of Homo sapiens CT47A2 in curated interaction databases, through Pathway Commons

CT47A2 interacts with CSAG2 (IntAct) [PMID 32761762]; CSAG3 (IntAct) [PMID 32761762].